# pyrimidine nucleobase catabolic process

Organism: Caenorhabditis elegans
Source: Gene Ontology annotations
Aspect: biological process
Evidence codes: IBA biological aspect of ancestor; IDA direct assay; IEA electronic annotation

The chemical reactions and pathways resulting in the breakdown of pyrimidine nucleobases, 1,3-diazine, organic nitrogenous bases.

Genes annotated directly (3):
- dhp-1 (Dihydropyrimidinase 1): involved in, IDA PMID:11167013; IBA; IEA
- dhp-2 (Dihydropyrimidinase 2): involved in, IDA PMID:11167013; IBA; IEA
- unc-33 (Amidohydrolase-related domain-containing protein;Protein unc-33): involved in, IBA

Further genes annotated to more specific terms (4):
alh-8, dpyd-1, upb-1, upp-1

Identifier: GO:0006208
Synonyms: pyrimidine base breakdown; pyrimidine base catabolic process; pyrimidine base catabolism; pyrimidine base degradation
Parent terms: is a pyrimidine nucleobase metabolic process; is a nucleobase catabolic process; is a pyrimidine-containing compound catabolic process
Child terms with annotated genes: thymine catabolic process (3); uracil catabolic process (3)
